Organism: Rattus norvegicus
Source: Gene Ontology annotations
Aspect: biological process
Evidence codes: IEA electronic annotation; ISO sequence orthology

Genes annotated directly (5):
- B4galt3 (beta-1,4-galactosyltransferase 3): involved in, IEA; ISO
- B3galt1 (Beta-1,3-galactosyltransferase 1): involved in, ISO
- B3galt2 (Beta-1,3-galactosyltransferase 2): involved in, ISO
- Gba1 (glucosylceramidase beta 1): acts upstream of or within, ISO
- Psap (prosaposin): acts upstream of or within, ISO

Further genes annotated to more specific terms (4):
- Ugcg (UDP-glucose ceramide glucosyltransferase)
- Gba2 (glucosylceramidase beta 2)
- Gba3 (glucosylceramidase beta 3)
- Fa2h (fatty acid 2-hydroxylase)

GO term: glucosylceramide metabolic process
The chemical reactions and pathways involving glucosylceramides, any compound formed by the replacement of the glycosidic hydroxyl group of a cyclic form of glucose by a ceramide group. They are neutral glycolipids containing equimolar amounts of fatty acid, glucose, and sphingosine or a sphingosine derivative.
Identifier: GO:0006678
Synonyms: glucosylceramide metabolism
Parent terms: is a glycosylceramide metabolic process
Child terms with annotated genes: glucosylceramide biosynthetic process (2); glucosylceramide catabolic process (3)
